Organism: Homo sapiens
Source: miEAA, GO Annotations indirect mature

microRNAs (225):
hsa-miR-5003-3p, hsa-miR-3176, hsa-miR-6893-5p, hsa-miR-744-5p, hsa-miR-454-3p, hsa-miR-500a-5p, hsa-miR-7107-5p, hsa-miR-548aq-3p, hsa-miR-2114-3p, hsa-miR-15b-5p, hsa-miR-6747-5p, hsa-miR-6857-3p, hsa-miR-3188, hsa-miR-20a-5p, hsa-miR-4701-5p, hsa-miR-519d-3p, hsa-miR-6807-5p, hsa-miR-640, hsa-miR-29b-1-5p, hsa-miR-130b-3p, hsa-miR-8083, hsa-miR-195-5p, hsa-miR-6744-3p, hsa-miR-6858-5p, hsa-miR-6513-3p,
hsa-miR-144-3p, hsa-miR-181b-5p, hsa-miR-4784, hsa-miR-574-3p, hsa-miR-519b-3p, hsa-miR-488-3p, hsa-miR-6811-5p, hsa-miR-26b-5p, hsa-miR-204-5p, hsa-miR-3180-5p, hsa-miR-652-3p, hsa-miR-1285-5p, hsa-miR-3151-5p, hsa-miR-320e, hsa-miR-4295, hsa-miR-202-3p, hsa-miR-6803-5p, hsa-miR-5008-5p, hsa-miR-324-3p, hsa-miR-4716-5p, hsa-miR-4731-5p, hsa-let-7e-5p, hsa-miR-588, hsa-miR-519c-3p, hsa-miR-921,
hsa-miR-876-3p, hsa-miR-422a, hsa-miR-1293, hsa-miR-520b-3p, hsa-miR-4447, hsa-miR-124-3p, hsa-miR-520h, hsa-miR-8073, hsa-miR-548ae-3p, hsa-miR-6832-5p, hsa-miR-873-3p, hsa-miR-6878-3p, hsa-miR-4695-3p, hsa-miR-302c-3p, hsa-miR-24-3p, hsa-miR-185-5p, hsa-miR-3159, hsa-miR-5581-3p, hsa-miR-378a-5p, hsa-miR-6821-3p, hsa-miR-3919, hsa-miR-106b-5p, hsa-miR-491-5p, hsa-miR-525-5p, hsa-miR-106a-5p,
hsa-miR-6847-5p, hsa-miR-221-5p, hsa-miR-675-5p, hsa-miR-663a, hsa-miR-17-5p, hsa-miR-504-3p, hsa-miR-6884-5p, hsa-miR-6737-5p, hsa-miR-6751-5p, hsa-miR-3926, hsa-miR-4257, hsa-miR-874-5p, hsa-miR-4649-3p, hsa-miR-514a-3p, hsa-miR-502-5p, hsa-miR-4722-5p, hsa-miR-1343-3p, hsa-miR-520c-3p, hsa-miR-373-3p, hsa-miR-501-5p, hsa-miR-1827, hsa-miR-302a-3p, hsa-miR-342-5p, hsa-miR-4659a-3p, hsa-miR-6790-3p,
hsa-miR-580-3p, hsa-miR-6796-5p, hsa-miR-146a-5p, hsa-miR-6783-3p, hsa-miR-199a-5p, hsa-miR-197-3p, hsa-miR-4768-3p, hsa-miR-520a-3p, hsa-miR-3652, hsa-miR-520g-3p, hsa-miR-5699-5p, hsa-miR-608, hsa-miR-520e-3p, hsa-miR-302b-3p, hsa-miR-3156-3p, hsa-miR-548j-3p, hsa-miR-4472, hsa-miR-520a-5p, hsa-miR-215-5p, hsa-miR-4435, hsa-miR-4301, hsa-miR-7153-5p, hsa-miR-6752-5p, hsa-miR-4757-5p, hsa-miR-4668-3p,
hsa-miR-4511, hsa-miR-3691-3p, hsa-miR-122-5p, hsa-miR-3135b, hsa-miR-6859-3p, hsa-miR-20b-5p, hsa-miR-372-5p, hsa-miR-633, hsa-miR-4499, hsa-miR-485-5p, hsa-miR-3187-3p, hsa-miR-590-5p, hsa-miR-6742-5p, hsa-miR-4659b-3p, hsa-miR-1286, hsa-miR-21-5p, hsa-miR-302d-3p, hsa-miR-711, hsa-miR-6778-3p, hsa-miR-155-5p, hsa-let-7b-5p, hsa-miR-519a-3p, hsa-miR-199b-5p, hsa-miR-4302, hsa-miR-6842-5p,
hsa-miR-1245a, hsa-miR-627-3p, hsa-miR-6511b-5p, hsa-miR-5589-5p, hsa-miR-512-3p, hsa-miR-3922-3p, hsa-miR-372-3p, hsa-miR-6736-3p, hsa-miR-6808-5p, hsa-miR-130a-3p, hsa-miR-3150b-3p, hsa-miR-6787-3p, hsa-miR-548am-3p, hsa-miR-4664-5p, hsa-miR-301a-3p, hsa-miR-192-5p, hsa-miR-193b-5p, hsa-miR-4483, hsa-miR-6812-5p, hsa-miR-6835-5p, hsa-miR-302e, hsa-miR-5582-3p, hsa-miR-3975, hsa-miR-548aj-3p, hsa-miR-3925-5p,
hsa-miR-186-3p, hsa-miR-3133, hsa-miR-526b-3p, hsa-miR-4323, hsa-miR-4530, hsa-miR-1825, hsa-miR-6819-5p, hsa-miR-940, hsa-miR-7110-5p, hsa-miR-19b-3p, hsa-miR-548ah-3p, hsa-miR-2115-3p, hsa-miR-4634, hsa-let-7a-5p, hsa-miR-4698, hsa-miR-8079, hsa-miR-301b-3p, hsa-miR-3174, hsa-miR-1224-3p, hsa-miR-8063, hsa-miR-146b-5p, hsa-miR-6875-3p, hsa-miR-646, hsa-miR-371a-5p, hsa-miR-520d-3p,
hsa-miR-4651, hsa-miR-548s, hsa-miR-4689, hsa-miR-3666, hsa-miR-29b-3p, hsa-miR-150-5p, hsa-miR-1304-3p, hsa-miR-93-5p, hsa-miR-3671, hsa-miR-548x-3p, hsa-miR-4430, hsa-miR-2467-5p, hsa-miR-532-3p, hsa-miR-211-5p, hsa-miR-143-5p, hsa-miR-3163, hsa-miR-605-5p, hsa-miR-188-3p, hsa-miR-1234-3p, hsa-miR-607, hsa-miR-3925-3p, hsa-miR-514b-3p, hsa-miR-4781-3p, hsa-miR-106a-3p, hsa-miR-29a-3p

microRNA set: extracellular matrix assembly (GO:0085029)
